# glycolipid metabolic process

Organism: Mus musculus
Source: Gene Ontology annotations
Aspect: biological process
Evidence codes: IDA direct assay; IMP mutant phenotype

The chemical reactions and pathways involving glycolipids, a class of 1,2-di-O-acylglycerols joined at oxygen 3 by a glycosidic linkage to a carbohydrate part (usually a mono-, di- or tri-saccharide). Some substances classified as bacterial glycolipids have the sugar group acylated by one or more fatty acids and the glycerol group may be absent.

Genes annotated directly (4):
- Ahdc1 (AT hook, DNA binding motif, containing 1): acts upstream of or within, IMP PMID:37819197
- Fut1 (fucosyltransferase 1): involved in, IDA PMID:14967068
- Mfsd8 (major facilitator superfamily domain containing 8): acts upstream of or within, IMP PMID:27654426
- Psap (prosaposin): acts upstream of or within, IMP PMID:12810822

Further genes annotated to more specific terms (108):
A3galt2, A4galt, Abca2, Arsa, Arv1, B3galt1, B3galt2, B3galt4, B4galnt1, B4galt3, B4galt4, B4galt5, B4galt6, Bax, Cers2, Cln6, Crem, Cwh43, Degs1, Degs1l, Dolk, Dpm1, Dpm2, Dpm3, Fa2h,
Fut4, Fut9, Gal3st1, Gal3st2, Gal3st2c, Gal3st3, Gal3st4, Galc, Gba1, Gba2, Gbgt1, Gdpd2, Gla, Glb1, Gm2a, Gm6993, Gpaa1, Hexa, Hexb, Itgb8, Kdsr, Kit, Lct, Map7, Mppe1,
Naga, Naglu, Neu1, Neu2, Neu3, Neu4, Pgap1, Pgap2, Pgap3, Pgap4, Piga, Pigb, Pigc, Pigf, Pigg, Pigh, Pigk, Pigl, Pigm, Pign, Pigo, Pigp, Pigq, Pigs, Pigt,
Pigu, Pigv, Pigw, Pigx, Pigyl, Pigz, Plekha8, Pnliprp2, Pyurf, Sccpdh, Slc30a5, Slc35c1, Sptlc1, Sptlc2, Sptssa, St3gal1, St3gal2, St3gal3, St3gal4, St3gal6, St6galnac1, St6galnac3, St6galnac4, St6galnac5, St6galnac6,
St8sia2, St8sia3, St8sia4, St8sia5, St8sia6, Tm9sf2, Ugcg, Ugt8a

Identifier: GO:0006664
Synonyms: glycolipid metabolism
Parent terms: is a liposaccharide metabolic process
Child terms with annotated genes: GPI anchor metabolic process (34); glycosphingolipid metabolic process (63); glycolipid biosynthetic process (84); galactolipid metabolic process (9); glycolipid catabolic process (17)
